ANP32A
Homo sapiens, miEAA, miRTarBase mature

microRNAs (19):
hsa-miR-1-3p hsa-miR-1236-3p hsa-miR-148a-3p hsa-miR-203a-3p hsa-miR-21-5p hsa-miR-3163 hsa-miR-320a-3p hsa-miR-361-3p hsa-miR-374a-3p hsa-miR-4712-5p hsa-miR-568 hsa-miR-615-3p hsa-miR-6795-3p hsa-miR-6826-3p hsa-miR-6887-3p hsa-miR-6892-3p hsa-miR-770-5p hsa-miR-877-5p hsa-miR-940
